regulation of eIF2 alpha phosphorylation by heme (GO:0010999)
Rattus norvegicus, miEAA, GO Annotations indirect mature

microRNAs (1):
rno-miR-210-3p
